GO term: estrogen metabolic process
Species: Rattus norvegicus
Database: Gene Ontology annotations
Description: The chemical reactions and pathways involving estrogens, C18 steroid hormones that can stimulate the development of female sexual characteristics. Also found in plants.
Identifier: GO:0008210
Synonyms: estrogen metabolism; oestrogen metabolic process; oestrogen metabolism
Parent terms: is a steroid metabolic process; is a hormone metabolic process
Child terms with annotated genes: estrogen biosynthetic process (10); estrogen catabolic process (2)
Aspect: biological process
Evidence codes: IBA biological aspect of ancestor; IDA direct assay; IEA electronic annotation; IMP mutant phenotype; ISO sequence orthology; ISS sequence or structural similarity; TAS traceable author statement

Genes annotated directly (15):
- Cyp1a1 (cytochrome P450, family 1, subfamily a, polypeptide 1): involved in, ISS; IBA; IEA; ISO
- Ugt1a2 (UDP glucuronosyltransferase 1 family, polypeptide A2): involved in, IBA; ISO
- Ugt2b7 (UDP glucuronosyltransferase family 2 member B7): involved in, ISS; ISO
- Cyp1b1 (cytochrome P450, family 1, subfamily b, polypeptide 1): involved in, IMP PMID:16893557; IDA PMID:23821647; IBA; ISO
- Ugt2b1 (UDP glucuronosyltransferase 2 family, polypeptide B1): involved in, IDA PMID:18719240; ISO
- Sult1e1 (sulfotransferase family 1E member 1): acts upstream of or within, ISO | involved in, TAS PMID:7857871; ISS; IEA; ISO
- Hsd17b8 (hydroxysteroid (17-beta) dehydrogenase 8): acts upstream of or within, ISO | involved in, IEA
- Sult1a1 (sulfotransferase family 1A member 1): involved in, IMP PMID:14742143; ISO
- Hsd17b10 (hydroxysteroid (17-beta) dehydrogenase 10): involved in, ISS; IBA; ISO
- Comt (catechol-O-methyltransferase): involved in, IMP PMID:11071850
- Ugt1a1 (UDP glucuronosyltransferase family 1 member A1): involved in, IBA; ISO
- Cyp1a2 (cytochrome P450, family 1, subfamily a, polypeptide 2): involved in, ISS; IBA; ISO
- Ugt2b15 (UDP glucuronosyltransferase family 2 member B15): involved in, ISS
- Ugt1a3 (UDP glycosyltransferase 1 family, polypeptide A3): involved in, ISS; IBA
- Ugt2b35 (UDP glucuronosyltransferase 2 family, polypeptide B35): involved in, ISS

Genes annotated directly: acts upstream of or within, ISO (6):
- Gulp1 (GULP PTB domain containing engulfment adaptor 1)
- Pdgfra (platelet derived growth factor receptor alpha)
- Plekha1 (pleckstrin homology domain containing A1)
- Schip1 (schwannomin interacting protein 1)
- Sgpl1 (sphingosine-1-phosphate lyase 1)
- Tiparp (TCDD-inducible poly(ADP-ribose) polymerase)

Genes annotated directly: involved in, IBA (4):
- Ugt1a5 (UDP glucuronosyltransferase family 1 member A5)
- Ugt1a6a (UDP glucuronosyltransferase family 1 member A6a)
- Ugt1a7c (UDP glucuronosyltransferase 1 family, polypeptide A7C)
- Ugt1a8 (UDP glucuronosyltransferase family 1 member A8)

Genes annotated directly: involved in, ISO (5):
- Chst10 (carbohydrate sulfotransferase 10)
- Cyp2d4 (cytochrome P450, family 2, subfamily d, polypeptide 4)
- Cyp3a9 (cytochrome P450, family 3, subfamily a, polypeptide 9)
- Cyp3a2 (cytochrome P450, family 3, subfamily a, polypeptide 2)
- Hsd17b4 (hydroxysteroid (17-beta) dehydrogenase 4)

Further genes annotated to more specific terms (9):
- Hsd17b2 (hydroxysteroid (17-beta) dehydrogenase 2)
- Star (steroidogenic acute regulatory protein)
- Rdh8 (retinol dehydrogenase 8)
- Cyp19a1 (cytochrome P450, family 19, subfamily a, polypeptide 1)
- Hsd17b1 (hydroxysteroid (17-beta) dehydrogenase 1)
- Akr1c1 (aldo-keto reductase family 1, member C1)
- Hsd17b7 (hydroxysteroid (17-beta) dehydrogenase 7)
- Hsd17b12 (hydroxysteroid (17-beta) dehydrogenase 12)
- Hsd17b6 (hydroxysteroid (17-beta) dehydrogenase 6)
